# heart contraction (GO:0060047)

Organism: Homo sapiens
Source: miEAA, GO Annotations indirect mature

microRNAs (139):
- hsa-miR-320e
- hsa-miR-4437
- hsa-miR-3147
- hsa-miR-7703
- hsa-miR-3119
- hsa-miR-30e-5p
- hsa-miR-3126-5p
- hsa-miR-3974
- hsa-miR-3152-3p
- hsa-miR-5196-5p
- hsa-miR-33a-3p
- hsa-miR-409-3p
- hsa-miR-3926
- hsa-miR-1587
- hsa-miR-5008-5p
- hsa-miR-5196-3p
- hsa-miR-92b-3p
- hsa-miR-519d-5p
- hsa-miR-3606-3p
- hsa-miR-299-5p
- hsa-miR-505-5p
- hsa-miR-4684-3p
- hsa-miR-1226-3p
- hsa-miR-9500
- hsa-miR-548g-3p
- hsa-miR-3202
- hsa-miR-501-3p
- hsa-miR-6077
- hsa-miR-30d-5p
- hsa-miR-1305
- hsa-miR-8060
- hsa-miR-5695
- hsa-miR-3927-3p
- hsa-miR-6831-5p
- hsa-miR-378a-5p
- hsa-miR-6835-3p
- hsa-miR-139-5p
- hsa-miR-4533
- hsa-miR-4422
- hsa-miR-4761-5p
- hsa-miR-629-5p
- hsa-miR-6753-3p
- hsa-miR-30a-5p
- hsa-miR-4674
- hsa-miR-6129
- hsa-miR-335-5p
- hsa-miR-4733-3p
- hsa-miR-5590-3p
- hsa-miR-1294
- hsa-miR-4432
- hsa-miR-6839-3p
- hsa-miR-367-3p
- hsa-miR-32-5p
- hsa-miR-7107-3p
- hsa-miR-491-3p
- hsa-miR-340-5p
- hsa-miR-6838-3p
- hsa-miR-6830-3p
- hsa-miR-7-2-3p
- hsa-miR-6127
- hsa-miR-4477a
- hsa-miR-1-3p
- hsa-miR-365a-5p
- hsa-miR-363-3p
- hsa-miR-4793-5p
- hsa-miR-604
- hsa-miR-515-5p
- hsa-miR-634
- hsa-miR-30c-5p
- hsa-miR-95-5p
- hsa-miR-7-1-3p
- hsa-miR-4506
- hsa-miR-4639-3p
- hsa-miR-7-5p
- hsa-miR-378a-3p
- hsa-miR-5087
- hsa-miR-519e-5p
- hsa-miR-3188
- hsa-miR-3663-5p
- hsa-miR-6759-3p
- hsa-miR-148b-3p
- hsa-miR-647
- hsa-miR-4316
- hsa-miR-876-3p
- hsa-miR-627-3p
- hsa-miR-513c-3p
- hsa-miR-3620-5p
- hsa-miR-30b-5p
- hsa-miR-6079
- hsa-miR-99a-5p
- hsa-miR-6845-3p
- hsa-miR-6875-5p
- hsa-miR-142-5p
- hsa-miR-4747-5p
- hsa-miR-3199
- hsa-miR-3617-5p
- hsa-miR-4480
- hsa-miR-206
- hsa-miR-641
- hsa-miR-5680
- hsa-miR-4527
- hsa-miR-369-3p
- hsa-miR-8063
- hsa-miR-6503-5p
- hsa-miR-25-3p
- hsa-miR-498-5p
- hsa-miR-5688
- hsa-miR-8052
- hsa-miR-375-3p
- hsa-miR-561-5p
- hsa-miR-6130
- hsa-miR-580-5p
- hsa-miR-513a-3p
- hsa-miR-6133
- hsa-miR-4259
- hsa-miR-10b-3p
- hsa-miR-335-3p
- hsa-miR-29b-1-5p
- hsa-miR-4307
- hsa-miR-3942-5p
- hsa-miR-92a-3p
- hsa-miR-4537
- hsa-miR-365b-5p
- hsa-miR-511-5p
- hsa-miR-4510
- hsa-miR-3145-5p
- hsa-miR-495-3p
- hsa-miR-6089
- hsa-miR-4703-5p
- hsa-miR-607
- hsa-miR-4670-3p
- hsa-let-7c-3p
- hsa-miR-6762-3p
- hsa-miR-1911-3p
- hsa-miR-197-3p
- hsa-miR-6834-5p
- hsa-miR-502-3p
- hsa-miR-4698
- hsa-miR-377-3p
